# PMC4259167 F1

Organism: Homo sapiens
Source: Enrichr library PFOCR Pathways 2023
Set type: genes read from a pathway figure of a published paper
Resource: https://pfocr.wikipathways.org/

Genes (9):
CD83, MICA, MILL2, FAS, CD40, BTN3A1, CD86, CXCL13, MICB

Study: PMC4259167
